microRNA set: CTSK
Species: Homo sapiens
Database: miEAA, miRTarBase mature

microRNAs (1):
hsa-miR-296-3p
